Organism: Homo sapiens
Source: CellMarker 2.0
Tissue: Peripheral blood
Condition: normal

Marker genes (4):
- IgD: experiment (PMID 34103397)
- CD19 (CD19 molecule): experiment (PMID 34103397)
- CD38 (CD38 molecule): experiment (PMID 34103397)
- CD24 (CD24 molecule): experiment (PMID 34103397)

Cell type: Resting naive B cell, Peripheral blood
Papers: The dynamic epigenetic regulation of the inactive X chromosome in healthy human B cells is dysregulated in lupus patients. Proceedings of the National Academy of Sciences of the United States of America 2021 (PMID 34103397)
